Gene list: PMC5543083-41467 2017 268 MOESM2 ESM.xlsx-Feedback Loops In E2F1 map-Unnamed 2 E2F1
Species: Homo sapiens
Database: Enrichr library Rummagene transcription factors
Study: PMC5543083
Set type: gene sets mined from supplementary tables of open-access papers
Resource: https://rummagene.com/

Genes (86):
TP53, PPP1CC, KAT2B, FN1, RARA, E2F1, SP1, E2F5, TUBG1, SNAI1, ELF4, FOXO3, BRCA1, MDM4, BIRC3, EGFR, HIC1, SKP2, CDK1, YWHAQ, SIAH1, MAPK1, MAP3K5, TWIST1, CDKN2A,
SETDB1, JUN, RB1, SIN3A, PPP2R1A, E2F7, CCNA2, RBBP4, PPP2CB, E2F4, CHEK2, PPP2CA, SIRT1, MDM2, HNRNPD, VEGFC, PPP2R2A, CDKN1B, FGFR1, CDK4, TP53BP2, TP73, GSK3B, HIF1A, RBL1,
CCNE1, FBXO5, ERCC1, PTPN1, YWHAZ, SUZ12, PPP1CB, CCND1, E2F3, NFKB1, PPP1R13B, E2F2, JMY, CREB1, RBL2, KDR, TRIM28, MXD3, PRKAA2, EZH2, EED, EP300, E2F6, CIP2A, RELA,
KPNA2, CTNNB1, CDC20, MAPK3, IGF1R, CDK2, RNF2, PPP1CA, CHEK1, NPM1, PPP2R2D
